CCDC142
Homo sapiens, miEAA, miRTarBase mature

microRNAs (29):
- hsa-miR-504-3p
- hsa-miR-5691
- hsa-miR-6805-3p
- hsa-miR-6864-3p
- hsa-miR-5007-5p
- hsa-miR-124-3p
- hsa-miR-4474-3p
- hsa-miR-1307-3p
- hsa-miR-3652
- hsa-miR-4524a-3p
- hsa-miR-215-3p
- hsa-miR-3135b
- hsa-miR-512-3p
- hsa-miR-6773-3p
- hsa-miR-924
- hsa-miR-615-3p
- hsa-miR-183-5p
- hsa-miR-500b-3p
- hsa-miR-6879-3p
- hsa-miR-221-3p
- hsa-miR-4430
- hsa-miR-122-5p
- hsa-miR-431-5p
- hsa-miR-4797-5p
- hsa-miR-3194-3p
- hsa-miR-6741-3p
- hsa-miR-5197-5p
- hsa-miR-4638-5p
- hsa-miR-3672
